USP17L23 (Homo sapiens): relations recorded in curated interaction databases

USP17L23 interacts with ACE2 (BioGRID) [PMID 36057605].